GO term: box C/D methylation guide snoRNP complex
Species: Xenopus tropicalis
Database: Gene Ontology annotations
Description: A ribonucleoprotein complex containing a box C/D type RNA that is capable of ribose-2'-O-methylation of target RNAs. Box C/D type RNAs are widespread in eukaryotes and in Archaea, suggesting that an RNA-based guide mechanism for directing specific RNA 2'-O-ribose methylations was present in the common ancestor of Archaea and Eukarya.
Identifier: GO:0031428
Synonyms: box C/D snoRNP ribose 2'-O methylase complex
Parent terms: is a box C/D RNP complex
Aspect: cellular component
Evidence codes: IBA biological aspect of ancestor; IEA electronic annotation

Genes annotated directly (4):
- fbl (fibrillarin): part of, IBA
- nop56 (NOP56 ribonucleoprotein): part of, IEA; IBA
- nop58 (NOP58 ribonucleoprotein): part of, IEA; IBA
- snu13 (small nuclear ribonucleoprotein 13): part of, IBA
